microRNA set: GO0045667 regulation of osteoblast differentiation
Species: Homo sapiens
Database: miEAA, miRWalk GO mature

microRNAs (50):
- hsa-miR-24-3p
- hsa-miR-155-5p
- hsa-miR-148b-3p
- hsa-miR-630
- hsa-miR-204-5p
- hsa-miR-545-3p
- hsa-miR-18a-5p
- hsa-miR-331-3p
- hsa-miR-23a-3p
- hsa-miR-203a-3p
- hsa-miR-7-5p
- hsa-miR-137-3p
- hsa-miR-1-3p
- hsa-miR-181a-5p
- hsa-miR-9-5p
- hsa-miR-125b-5p
- hsa-miR-192-5p
- hsa-miR-130b-3p
- hsa-miR-210-3p
- hsa-miR-138-5p
- hsa-miR-186-5p
- hsa-miR-92a-3p
- hsa-miR-1260b
- hsa-miR-135a-5p
- hsa-miR-205-5p
- hsa-miR-106b-5p
- hsa-miR-615-3p
- hsa-miR-19b-1-5p
- hsa-miR-93-5p
- hsa-miR-423-3p
- hsa-miR-15b-5p
- hsa-miR-744-5p
- hsa-miR-124-3p
- hsa-miR-196b-5p
- hsa-miR-340-5p
- hsa-miR-135b-5p
- hsa-miR-20a-5p
- hsa-miR-27a-3p
- hsa-miR-22-3p
- hsa-miR-148a-3p
- hsa-miR-21-5p
- hsa-let-7e-5p
- hsa-miR-182-5p
- hsa-miR-365a-3p
- hsa-miR-335-5p
- hsa-miR-30a-5p
- hsa-miR-26b-5p
- hsa-miR-193a-3p
- hsa-let-7c-5p
- hsa-miR-215-5p
